Acanthophis antarcticus: curated Gene Ontology annotations
Source: UniProt-GOA
Evidence codes: EXP inferred from experiment; ISS sequence or structural similarity

A2-type glycerophospholipase activity (molecular function, GO:0004623)
- P86523 (Phospholipase A2 P-elapitoxin-Aa1a alpha chain): enables, EXP PMID:20361942

extracellular region (cellular component, GO:0005576)
- P86525 (Phospholipase A2 homolog P-elapitoxin-Aa1a gamma chain): located in, EXP PMID:20361942
- P86524 (Phospholipase A2 homolog P-elapitoxin-Aa1a beta chain): located in, EXP PMID:20361942
- P34073 (Alpha-elapitoxin-Aa2d): located in, EXP PMID:2158871
- P01434 (Short neurotoxin 1): located in, EXP PMID:7337702
- P01385 (Alpha-elapitoxin-Aa2b): located in, EXP PMID:7305964
- P86523: located in, EXP PMID:20361942

mitochondrial inner membrane (cellular component, GO:0005743)
- MT-CYB (Cytochrome b): located in, ISS
